Transcription factor: MIXL1 (Mix paired-like homeobox)
Species: Homo sapiens
Database: ChEA3 tissue library, breast
Content: genes co-expressed with the factor in samples of this tissue

Co-expressed genes (300):
CTD-2521M24.4, INGX, SAG, ZNF347, KCNN2, USP9YP3, MOGAT3, CRPPA, RBM22P2, RP11-266L9.1, CDHR4, LCN15, SLC36A2, AC010287.1, SLC26A4, AL354828.1, RP11-77H9.1, CTB-50L17.14, RPL7L1P10, TANGO2, CA6, TRPM6, RP11-404K5.3, SPACA7, AL354828.2,
SYT5, ZNF2, MAST1, RP11-58E21.1, ISLR2, ANKS4B, ZNF100, DZANK1, AP006285.1, AP006285.2, PKD2L2, RP11-644F5.10, KCNE3, MTCO1P25, NPVF, RP11-307A17.2, EIF1AY, RP11-570L14.1, MTND4P30, PLA2G4C, DHODH, ZNF788P, CH507-216K13.1, RP11-28O3.1, NDST3,
S100PBP, C2orf80, RP11-440D17.1, RPL23AP80, DUSP19, TRIM80P, PNPT1, LRRC34, ZNF366, ELMO2P1, TSLIG1, AL049794.1, ABHD1, MTCO3P21, SNX29P2, SRGAP3, SOX1, GEMIN6, MTND4P33, HPCA, FAM90A23, OR13I1P, RP11-229P13.2, WFDC8, RP11-10O17.1,
RP11-814M22.2, DGKK, BCL2L15, PHF7, CCR4, RP13-88F20.1, STPG1, RP11-796L2.1, AC083899.1, RP11-552J9.1, KNOP1P3, AC025335.1, AKR1B10P2, HUNK, RBM23, PCDHGA6, GUSBP5, RP1-296G17.3, MROH5, RP11-124D2.7, CTD-2616J11.15, PRMT8, ZNF556, SENP7, RP1-20N18.4,
MEIOC, TMEM91, IGKV2D-38, FBXO48, WNT4, MPLKIP, PABIR3, OLA1P2, AJAP1, AC111200.2, XCL2, DNAAF6, CTD-2571L23.9, CEP41, NAP1L6P, MYADML, DEFB118, KCND3, PPP1R10P1, ATP1A4, SOX6, MARCKSL1P2, PRR19, SLC9B1P1, NPHP1,
PIK3R6, RP11-564H18.1, RPS26P56, ACSL6, ARHGAP25, MTND5P35, RP11-178C3.7, CTD-2319I12.9, PRDX4P1, PCDHB1, NDUFA12P1, RP11-583F24.3, OR52I2, OR4L1, OR1B1, CD28, AC009967.3, OR10R1P, ACSM5P1, RP11-492O8.1, RP5-994D16.11, ELOCP33, FAM47B, FAAP24, RP11-125A15.3,
AC016712.1, TCF23, RP11-10F11.4, RP11-617J18.1, C20orf144, RP4-666O22.3, APOBEC3D, RP11-583F24.4, SLC9A3P2, VN1R67P, RP11-93M12.1, IL12RB1, RP11-147I11.1, DCDC1, RP11-38O23.7, RP1-192P9.1, BP-2168N6.1, CLDN25, TRAV3, RP11-407A16.1, CHRNA7, ART2BP, RP11-464I4.1, AC093106.4, RP11-781E19.1,
SIGLEC26P, NPIPB7, IGKV2-38, GLDCP1, RP11-18M17.1, MTND4P3, MTND5P8, VN1R70P, CTD-2194F4.2, BNIP3P28, RP11-80H18.3, RP11-321E2.5, MROH2B, AF213884.1, RP11-266I3.1, NMNAT1P5, PEX12P1, DLEU1, TCP11L2, OTX2, KRTAP9-4, GNB5, OR1Q1, KRTAP4-4, H2AC11,
RP1-232L24.5, WDR31, RPS3AP3, CTD-2028E8.1, KRTAP9-9, RP3-403A15.5, PPP3R2, APOBEC1, IGLVIV-53, RP4-614C10.5, OR10G6, OR5BB1P, TAS2R16, RP11-498E11.2, GLB1L2, TBC1D21, CTB-179I1.3, AC010975.2, RP11-552J9.11, RP11-215C7.3, RP1-154J13.2, LCA5L, IGKV2-19, RP11-165D20.1, KRTAP5-3,
IGHV3-76, RP11-805L22.2, AC068287.1, MSANTD1, MTND4P10, RP11-747H12.1, UQCRHP4, MAGEB6B, OR5T1, RP11-769N21.2, CT47B1, C16orf78, COX6CP3, CDRT15P14, PIGQP1, IGKV3OR2-5, OR4F28P, GRAMD4P4, PPIAL4E, OR9I1, AC079112.1, OR6C74, OR1L3, TAS2R9, KRT125P,
AC004006.2, GS1-542M4.3, ZNF321P, COX6CP11, RP11-305E17.4, SFTPA3P, TAAR3P, QTRT1, TMEM266, PUS10, NPBWR1, OVOL2, CNN2P7, RIT2, PA2G4P1, PPP2R2DP1, KRT8P50, CRTAM, IGKV2-18, OR1L1, BDH2P1, URAD, TMPPE, RP11-541M12.3, CHMP4A,
ZKSCAN7, RP11-6K23.1, AC016894.1, RP13-147D17.1, HMGB1P18, RPL7P31, TRIM51BP, HNRNPFP1, FAM47E, RP5-967N21.2, AQP7P5, RP11-375N15.1, GAPDHS, VN1R5, C2orf81, PKMP4, LAPTM4BP1, LCTL, RP11-527L4.9, STARP1, ZNF284, AC087762.1, IGHVIII-76-1, ZNF774, TMEM169
